Organism: Homo sapiens
Source: miEAA, NPInter precursor

microRNAs (1):
hsa-mir-30c-1

microRNA set: SEMA6A
